T cell, Lung, Lung Adenocarcinoma
Mus musculus, CellMarker 2.0

Cell Ontology: CL:0000084
Papers: In Vivo Epigenetic CRISPR Screen Identifies Asf1a as an Immunotherapeutic Target in Kras-Mutant Lung Adenocarcinoma. Cancer discovery 2019 (PMID 31744829) | TIM-3 restrains anti-tumour immunity by regulating inflammasome activation. Nature 2021 (PMID 34108686)
Tissue: Lung
Condition: Lung Adenocarcinoma

Marker genes (17):
- Cd3e (CD3 antigen, epsilon polypeptide): reported as CD3; experiment (PMID 34108686)
- Cd4 (CD4 antigen): experiment (PMID 34108686)
- Cd44 (CD44 antigen): experiment (PMID 31744829)
- Cd8: experiment (PMID 31744829)
- CD8: experiment (PMID 34108686)
- Eomes (eomesodermin): experiment (PMID 31744829)
- FasI: experiment (PMID 31744829)
- Gzma (granzyme A): experiment (PMID 31744829)
- Gzmb (granzyme B): experiment (PMID 31744829)
- Gzmk (granzyme K): experiment (PMID 31744829)
- Icos (inducible T cell co-stimulator): experiment (PMID 31744829)
- Ifng (interferon gamma): experiment (PMID 31744829)
- Mki67 (antigen identified by monoclonal antibody Ki 67): experiment (PMID 31744829)
- Prf1 (perforin 1 (pore forming protein)): experiment (PMID 31744829)
- Ptprc (protein tyrosine phosphatase receptor type C): experiment (PMID 34108686)
- Sell (selectin, lymphocyte): experiment (PMID 31744829)
- Tbx21 (T-box 21): experiment (PMID 31744829)
